RGS7 (Homo sapiens): relations recorded in curated interaction databases

RGS7 interacts with CCT5 (BioGRID) [PMID 19376773]; CHRM1 (BioGRID) [PMID 19182865]; CHRM2 (BioGRID) [PMID 19182865]; CHRM3 (BioGRID) [PMID 19182865]; CHRM5 (BioGRID) [PMID 19182865]; CRK (IntAct) [PMID 17474147]; FOS (IntAct) [PMID 20195357]; GNAI1 (HPRD) [PMID 9572280]; GNAI3 (BioGRID/HPRD) [PMID 10092682]; GNAO1 (HPRD) [PMID 9572280]; GNAQ (BioGRID/HPRD) [PMID 12670932]; GNAZ (BioGRID/HPRD) [PMID 10092682]; GNB5 (IntAct/BioGRID/HPRD) [PMID 9789084, 10051672, 10339615, 10521509, 19182865, 19376773 and 3 more]; H1-2 (IntAct/BioGRID) [PMID 30021884]; HSP90AA1 (BioGRID) [PMID 22939624]; HSP90AB1 (IntAct) [PMID 22939624]; MCM7 (IntAct) [PMID 23764002]; MSX1 (HPRD) [PMID 10862767]; PKD1 (BioGRID/HPRD) [PMID 10339594]; PLCG1 (IntAct) [PMID 17474147]; PRKCA (HPRD) [PMID 12077120]; SNAPIN (BioGRID/HPRD) [PMID 12659861]; YWHAB (HPRD) [PMID 10862767]; YWHAQ (HPRD) [PMID 10862767].